# D (Dichaete)

Organism: Drosophila melanogaster
Source: TFLink, small-scale evidence

Targets (3):
- ac (achaete): electrophoretic mobility shift assay [REDfly]; PMID 20965965, 17360441
- eve (even skipped): electrophoretic mobility shift assay [REDfly]; PMID 20965965, 9622621
- sli (slit): electrophoretic mobility shift assay [REDfly]; PMID 20965965, 10844029
